Organism: Rattus norvegicus
Source: MSigDB C2, Enrichment Map gene sets
Note: members projected from human orthologs

Genes (24):
- Ccl4 (C-C motif chemokine ligand 4)
- Ccr1 (C-C motif chemokine receptor 1)
- Ccr3 (C-C motif chemokine receptor 3)
- Ccr4 (C-C motif chemokine receptor 4)
- Ccr5 (C-C motif chemokine receptor 5)
- Ccr7 (C-C motif chemokine receptor 7)
- Cd28 (Cd28 molecule)
- Cd4 (Cd4 molecule)
- Cd40lg (CD40 ligand)
- Csf2 (colony stimulating factor 2)
- Cxcr3 (C-X-C motif chemokine receptor 3)
- Cxcr4 (C-X-C motif chemokine receptor 4)
- Ifng (interferon gamma)
- Ifngr1 (interferon gamma receptor 1)
- Ifngr2 (interferon gamma receptor 2)
- Il12rb2 (interleukin 12 receptor subunit beta 2)
- Il18r1 (interleukin 18 receptor 1)
- Il2 (interleukin 2)
- Il4 (interleukin 4)
- Il4r (interleukin 4 receptor)
- Il5 (interleukin 5)
- Tgfb1 (transforming growth factor, beta 1)
- Tgfb2 (transforming growth factor, beta 2)
- Tgfb3 (transforming growth factor, beta 3)

Pathway: BIOCARTA_NKT_PATHWAY
